Organism: Homo sapiens
Source: miEAA, GO Annotations indirect mature

microRNAs (244):
hsa-miR-18a-3p, hsa-miR-4286, hsa-miR-1285-3p, hsa-miR-6788-5p, hsa-miR-519b-3p, hsa-miR-493-3p, hsa-miR-28-3p, hsa-miR-3165, hsa-miR-518c-3p, hsa-miR-185-3p, hsa-miR-6887-5p, hsa-miR-6882-5p, hsa-miR-183-5p, hsa-miR-2113, hsa-miR-106a-5p, hsa-miR-485-5p, hsa-miR-6880-5p, hsa-miR-30d-5p, hsa-miR-27a-3p, hsa-miR-509-3-5p, hsa-miR-6848-5p, hsa-miR-30b-5p, hsa-miR-6803-5p, hsa-miR-134-5p, hsa-miR-622,
hsa-miR-23a-3p, hsa-miR-663a, hsa-miR-3907, hsa-miR-30e-5p, hsa-miR-1296-3p, hsa-miR-6785-5p, hsa-miR-196b-5p, hsa-miR-6722-3p, hsa-miR-504-5p, hsa-miR-4531, hsa-miR-6795-5p, hsa-miR-29a-3p, hsa-miR-3065-5p, hsa-miR-4644, hsa-miR-194-3p, hsa-miR-4257, hsa-miR-200a-3p, hsa-miR-17-5p, hsa-miR-373-3p, hsa-miR-4488, hsa-miR-335-5p, hsa-miR-155-3p, hsa-miR-6129, hsa-miR-149-3p, hsa-miR-6133,
hsa-miR-5703, hsa-miR-6778-5p, hsa-miR-660-3p, hsa-miR-185-5p, hsa-miR-4505, hsa-miR-186-5p, hsa-miR-6846-5p, hsa-miR-8085, hsa-miR-1264, hsa-let-7b-5p, hsa-miR-520a-3p, hsa-miR-6127, hsa-miR-16-1-3p, hsa-miR-24-3p, hsa-miR-1233-5p, hsa-miR-650, hsa-miR-4687-3p, hsa-miR-6749-3p, hsa-miR-30c-5p, hsa-miR-1910-3p, hsa-miR-21-5p, hsa-miR-28-5p, hsa-miR-302a-3p, hsa-miR-4271, hsa-miR-6825-5p,
hsa-miR-605-5p, hsa-miR-214-5p, hsa-miR-1225-3p, hsa-miR-5197-5p, hsa-miR-513b-3p, hsa-miR-375-3p, hsa-miR-221-3p, hsa-miR-6878-5p, hsa-miR-302b-3p, hsa-miR-8071, hsa-miR-624-3p, hsa-miR-6760-5p, hsa-miR-218-5p, hsa-miR-26a-1-3p, hsa-miR-5003-5p, hsa-miR-4516, hsa-miR-2110, hsa-miR-630, hsa-miR-4447, hsa-miR-6134, hsa-miR-370-3p, hsa-miR-1909-3p, hsa-miR-302e, hsa-miR-7109-5p, hsa-miR-5587-3p,
hsa-miR-145-5p, hsa-miR-4697-3p, hsa-miR-612, hsa-miR-192-3p, hsa-miR-6756-5p, hsa-miR-30a-5p, hsa-miR-320a-3p, hsa-miR-889-5p, hsa-miR-758-3p, hsa-miR-505-5p, hsa-miR-150-5p, hsa-miR-4650-5p, hsa-miR-2467-3p, hsa-miR-4434, hsa-miR-125a-5p, hsa-miR-34a-5p, hsa-miR-16-5p, hsa-miR-4498, hsa-miR-141-3p, hsa-miR-4804-3p, hsa-miR-125b-1-3p, hsa-miR-7974, hsa-miR-638, hsa-miR-92a-1-5p, hsa-miR-3529-3p,
hsa-miR-637, hsa-miR-223-3p, hsa-miR-4697-5p, hsa-miR-214-3p, hsa-miR-6885-5p, hsa-miR-150-3p, hsa-miR-6751-5p, hsa-miR-519a-3p, hsa-miR-608, hsa-miR-181a-5p, hsa-miR-934, hsa-miR-302d-3p, hsa-miR-30c-1-3p, hsa-miR-4492, hsa-miR-4735-3p, hsa-miR-4682, hsa-miR-1207-5p, hsa-miR-328-5p, hsa-miR-520f-3p, hsa-miR-101-3p, hsa-miR-302c-3p, hsa-miR-15a-5p, hsa-miR-5010-3p, hsa-miR-760, hsa-miR-5193,
hsa-miR-5693, hsa-miR-4306, hsa-miR-423-5p, hsa-miR-19b-3p, hsa-miR-671-5p, hsa-miR-372-3p, hsa-miR-6766-5p, hsa-miR-4428, hsa-miR-5192, hsa-miR-627-3p, hsa-miR-4728-5p, hsa-miR-520d-3p, hsa-miR-194-5p, hsa-miR-330-3p, hsa-miR-25-3p, hsa-miR-6842-5p, hsa-miR-583, hsa-miR-455-3p, hsa-miR-1237-5p, hsa-miR-30c-2-3p, hsa-miR-300, hsa-miR-129-5p, hsa-miR-6511a-5p, hsa-miR-19a-3p, hsa-miR-24-1-5p,
hsa-miR-377-3p, hsa-miR-454-3p, hsa-miR-144-3p, hsa-miR-324-5p, hsa-miR-6883-5p, hsa-miR-7150, hsa-miR-6130, hsa-miR-5702, hsa-miR-6797-5p, hsa-miR-6835-5p, hsa-miR-4795-5p, hsa-miR-18a-5p, hsa-miR-4276, hsa-miR-4725-3p, hsa-miR-106b-5p, hsa-miR-10b-5p, hsa-miR-484, hsa-miR-6073, hsa-miR-1247-3p, hsa-miR-3606-5p, hsa-miR-222-3p, hsa-miR-1972, hsa-miR-4763-3p, hsa-miR-7110-5p, hsa-miR-6780b-5p,
hsa-miR-4693-3p, hsa-miR-520b-3p, hsa-miR-1228-3p, hsa-miR-18b-5p, hsa-miR-92a-2-5p, hsa-miR-520e-3p, hsa-miR-548as-3p, hsa-miR-4472, hsa-miR-519c-3p, hsa-miR-5001-5p, hsa-miR-937-5p, hsa-miR-615-3p, hsa-miR-1226-3p, hsa-miR-3612, hsa-miR-196a-5p, hsa-miR-762, hsa-miR-296-3p, hsa-miR-5787, hsa-miR-4720-3p, hsa-miR-6731-5p, hsa-miR-26b-5p, hsa-miR-4736, hsa-miR-3934-3p, hsa-miR-149-5p, hsa-miR-582-5p,
hsa-miR-4651, hsa-miR-216b-5p, hsa-miR-4443, hsa-miR-20a-5p, hsa-miR-4731-5p, hsa-miR-6752-5p, hsa-miR-1827, hsa-miR-520c-3p, hsa-miR-1249-5p, hsa-miR-766-3p, hsa-miR-330-5p, hsa-miR-381-3p, hsa-miR-124-3p, hsa-miR-151a-5p, hsa-miR-491-5p, hsa-miR-204-5p, hsa-miR-125b-5p, hsa-miR-4510, hsa-miR-5196-3p

microRNA set: DNA damage response, signal transduction by p53 class mediator resulting in transcription of p21 class mediator (GO:0006978)
